Transcription factor: ZNF473 (zinc finger protein 473)
Species: Homo sapiens
Database: ChEA3 tissue library, heart
Content: genes co-expressed with the factor in samples of this tissue

Co-expressed genes (300):
SLC35B4, ZNF35, SLBP, DCLRE1B, DDX20, CCDC77, WDCP, DDX55, BRAP, RFWD3, URB2, JADE3, NUP50, KIAA0753, MEX3C, CSNK2A2, BAZ1B, SP1, HEATR6, NEMP1, GDI2, POLR3C, CSE1L, TOPBP1, PSTK,
RFC5, RBBP8, NUP153, CCNJ, MED1, ACACA, DDIAS, NUP155, FAM234B, ZNF92, SENP1, SLC37A3, ACTL6A, CAPRIN1, ALG8, RPL6, RRP1B, FBXO5, RBM12, SGPL1, ZNF134, CHEK1, MIS12, HMGXB4, DDX18,
MASTL, CCT2, XRCC5, GINS1, DDX31, DDX52, SMARCAD1, NKRF, CCDC6, RNF34, STIL, ZBED4, SPDL1, TCF20, ZSCAN22, LPIN2, CTNND1, RNF4, XRN2, PRIM1, TTI1, TRIM5, HASPIN, NUP205, DUSP12,
TDG, ZSCAN25, CHD8, MTMR2, UTP20, ZNF195, TAF1B, MCM10, UTP14A, ZNF93, PRKD1, REST, POGK, TTC17, RAN, KIF18A, ZKSCAN4, NIPA2, IARS1, ZSWIM6, BORA, C4orf46, ZBTB39, EZH2, CDC6,
PPP1R10, ATP6V0A2, USP42, BTF3L4, DTL, CPSF3, CCDC138, LARS1, RACGAP1, SMC3, CTCF, CHD1L, KIF23, UMPS, RFC3, KANSL2, RRM2, FADS1, POLR2D, ZNF207, CIT, POLR3B, ZBTB24, NIP7, ZIK1,
NRP2, CDC23, HLCS, DYNLL1, TLK2, NUP188, RCOR1, DNAJA1, E2F3, EIF4G2, NFYA, ZW10, TET3, NDC1, CHAMP1, RIOK1, DCTN5, PLEKHA8P1, CCDC15, LRIG3, BRIP1, PGBD1, CKAP5, BRPF3, SIMC1,
ARHGAP32, SKA1, PIP5K1A, ZNF416, SLC16A9, CPAP, SUV39H2, ZSCAN16, ELAPOR2, ZNF202, SNX5, HACD3, CEP72, CNOT1, ZSCAN21, CRKL, CBX5, KIF4A, ZNF623, WDR43, CSTF3, POLR1B, STOX1, SRSF7, MCM8,
ZNF669, MID1, ZNF124, FIRRM, AJUBA, IPO5, BNIP3P17, CLCN5, WDR75, AADAT, BMPER, RP11-598P20.3, RAD18, RP11-155G14.5, SPRING1, ARID2, PAICS, DDX47, WDR19, POLE, BRD8, RAD51AP1, CCT5, H2AZ1, ZBTB49,
RTL10, ZFYVE9, FANCD2, PWWP2A, WAPL, ZNF749, PDCD11, EML4, GLI2, HIVEP1, GEN1, QSER1, CASP2, ZBTB2, NEO1, ANAPC1, EXO1, SFPQ, POLD3, HS2ST1, ZFHX2, SDAD1, KIF24, LSM12P1, DRC2,
TIPIN, ZBTB34, SAMD15, SENP5, MINAR1, EPHB2, IPO9, DESI2, UTP25, CIP2A, ZSCAN29, SRSF3, WDR53, ZNF627, TCF12, TLCD3A, NPM1, S100PBP, GTF2H3, TMBIM6, PELI2, TULP3, SEC24A, XPOT, ZNF215,
DCAF13, LYPD6, KDM6A, SUDS3, SRSF6, PPAT, CHST11, POP1, PRRC1, APEX1, YTHDF1, TAF2, NCAPH, APAF1, SRPK1, FARP2, ARHGAP19, SLX4IP, MAK16, ACAT2, HNRNPR, TMEM184C, DHX8, NOC3L, ENOPH1,
RP11-175P13.3, PPP4R1, LDAH, ZDHHC23, RARS2, SAP130, TBP, ZNF280B, ZGRF1, MARS1, CREB3L2, RFX7, DSCC1, SIN3A, SKIL, CDC25A, YAE1, PLK4, ZNF681, RIMOC1, SMARCD1, DLG5, EXOSC10, LDLRAD3, PRKCI
